Transcription factor: ZNF441 (zinc finger protein 441)
Species: Homo sapiens
Database: ChEA3 tissue library, lymphatic
Content: genes co-expressed with the factor in samples of this tissue

Co-expressed genes (300):
ZNF510, ZNF780B, DMXL1, DNAJC10, ZNF678, VPS13C, SETX, STX7, ESCO1, ZNF268, SCAF11, ICE2, TPMTP2, ZNF493, SECISBP2L, ZNF84, DOP1A, ZNF737, ZNF33BP1, ZNF546, USP34, ZNF141, KRABD5, CTD-2245F17.3, ZNF880,
ZNF12, CCNJP2, ZNF559-ZNF177, ZNF418, ZNF708, MYCBP2, AP000769.1, ZNF594, SMG1, ZNF790, ZNF621, ZNF616, TMEM182, ZNF484, KCNV1, CHD9, CEP295, ZNF248, BLOC1S6, ZDHHC15, RESF1, ZNF33A, MARCHF1, BIRC6, DPP8,
MTND5P5, SPG11, DDX6, ZDHHC21, FRYL, MAP3K1, PTPN2P1, ZBTB37, PARP15, ZNF670-ZNF695, ZNF253, ZNF814, BNIP3P25, VPS13B, RP11-174F8.1, GS1-124K5.2, MFN1, BTBD6P1, TTC34, ZNF721, WASHC4, ITPR1, TUT4, ZNF644, RP1-315G1.1,
RPAP2, RP11-568G11.4, RP11-497H16.5, MON2, ZNF175, MIPOL1, HTN3, ZNF782, ZNF451, ZNF836, SMG1P1, MGA, TRPM7, TMC2, RP11-10L12.2, ORC4, RAD51B, ZNF623, AKAP9, ARID1B, LINC02898, ZSCAN12, TBCK, USP45, CMTR2,
BRWD1, ZNF417, ZNF107, BRI3BPP1, ZNF549, TMEM14EP, FBXO22, SETBP1, RP11-313J2.1, PGBD2, MORC3, ZNF100, ZNF226, RP11-420K14.6, MPV17L, ZNF559, JMJD1C, POU5F2, CYSLTR1, TAS2R30, CYB5R5, ZNF551, PPIP5K2, MS4A1, CARF,
ZNF257, CNTRL, ZNF780A, MTX3, ATF7IP, ADAM28, ZNF566, LNPEP, TMEM65, ZNF587P1, ZSCAN30, ZNF776, ATP2B1, TTC21B, ZNF233, BTLA, BNIP3P26, ZNF37BP, ZNF528, ZNF772, SP3, MKLN1, STK33, TBC1D32, CENPC,
NCOA3, PLLP, ITSN2, SMAD2, TRIP11, BTAF1, ZNF506, ZCCHC4, COA1, SMG1P4, NEMF, ZNF615, ZNF619, ZNF426, DENND4A, BOD1L1, ATP9B, ZNF260, ZNF329, NAA25, UGT8, NUDT13, ZNF37A, ODCP, RP11-1264N5.1,
ZFP30, LINGO3, ASH1L, YES1P1, AC011816.1, ALG10B, ATRX, RP11-455G16.1, OGA, PIK3C3, NUFIP2, SP100, EPS15, ZNF626, ZNF507, ANKRD36, CCNT2, INTU, AC006028.11, PHIP, RP11-484L7.2, ATM, ZNF791, NDUFB4P6, HLA-DQA1,
TBC1D8B, ZNF606, ZNF160, LRRC18, BANK1, NKTR, ZNF43, RALGAPA1, NRDE2, VPS13D, ZNF480, ARL10, LL22NC03-88E1.17, SON, ESR2, SENP6, SPATA31G1, RICTOR, ZNF585A, FSIP2, RBM15, XPO4, RPL41P2, SMG1P3, SMG1P5,
PURA, ZNF568, MACF1, DMTF1, CDC42EP3P1, PGM5P2, LRRC37A4P, CCSER1, RBM12B, STRBP, PPM1K, CLN5, TCEANC2, PTP4A1P3, PRKCE, RFX3, TEX35, RP11-307A17.2, MYSM1, POLK, TRIM22, MAB21L3, RYKP1, MYLK3, ZNF766,
SHPRH, TLR7, RANBP2, FNTA, RP11-9J18.1, PCNX4, ZNF432, CTB-133G6.1, AC026348.1, SMCHD1, UBE3A, CHIC1, COL19A1, RP11-950K24.2, ZNF132, FAM241A, TRIM38, PCM1, UBR1, OLA1P3, FAM135A, WDFY4, CSPG4P12, ZNF519, ZNF91,
AF224669.3, GPALPP1, RIMBP3C, KPNA5, ZNF181, CLASP2, ZNF860, RNF169, ZNF28, AC002400.1, RP11-564A8.4, SHISA9, FAN1, ZNF318, TTN, CCDC7, EFHC1, SLF2, RP11-460N11.2, OTUD4P1, RP11-39E3.4, GVINP1, TEX9, LPIN1, ZNF649
